GO term: chemical homeostasis
Species: Xenopus tropicalis
Database: Gene Ontology annotations
Description: Any biological process involved in the maintenance of an internal steady state of a chemical.
Identifier: GO:0048878
Parent terms: is a homeostatic process
Child terms with annotated genes: carbohydrate homeostasis (30); monoatomic ion homeostasis (199); intracellular chemical homeostasis (212); lipid homeostasis (61); inorganic ion homeostasis (154); multicellular organismal-level chemical homeostasis (3)
Aspect: biological process
Further genes annotated only to more specific terms: 302
Evidence codes: IEA electronic annotation

Genes annotated directly: acts upstream of or within, IEA (4):
- adcy8 (adenylate cyclase 8 (brain))
- g6pc1 (glucose-6-phosphatase, catalytic subunit 1, gene 1)
- g6pc1.2 (glucose-6-phosphatase, catalytic subunit 1, gene 2)
- g6pc1.3 (glucose-6-phosphatase, catalytic subunit 1, gene 3)
